Organism: Homo sapiens
Source: Harmonizome dataset Pathway Commons Protein-Protein Interactions
Set type: interacting protein
Association: protein-protein associations from low-throughput or high-throughput protein-protein interaction data
Measurement: association by data aggregation

Genes (12):
- SLA2 (Src like adaptor 2)
- SOS1 (SOS Ras/Rac guanine nucleotide exchange factor 1)
- PIK3CA (phosphatidylinositol-4,5-bisphosphate 3-kinase catalytic subunit alpha)
- JAK3 (Janus kinase 3)
- PIK3CB (phosphatidylinositol-4,5-bisphosphate 3-kinase catalytic subunit beta)
- SHC1 (SHC adaptor protein 1)
- HNF4A (hepatocyte nuclear factor 4 alpha)
- SOS2 (SOS Ras/Rho guanine nucleotide exchange factor 2)
- IRS1 (insulin receptor substrate 1)
- IRS2 (insulin receptor substrate 2)
- IL6ST (interleukin 6 cytokine family signal transducer)
- IL11 (interleukin 11)

Set: IL11RA
interleukin 11 receptor, alpha. Interleukin 11 is a stromal cell-derived cytokine that belongs to a family of pleiotropic and redundant cytokines that use the gp130 transducing subunit in their high affinity receptors. This gene encodes the IL-11 receptor, which is a member of the hematopoietic cytokine receptor family. This particular receptor is very similar to ciliary neurotrophic factor, since both contain an extracellular region with a 2-domain structure composed of an immunoglobulin-like domain and a cytokine receptor-like domain. Multiple alternatively spliced transcript variants have been found for this gene. [provided by RefSeq, Jun 2012] (NCBI Entrez Gene Database, 3590)
Link: http://www.ncbi.nlm.nih.gov/gene/3590
